Organism: Homo sapiens
Source: miEAA, GO Annotations indirect mature

microRNAs (486):
hsa-miR-7113-5p, hsa-miR-30a-5p, hsa-miR-4668-5p, hsa-miR-6779-5p, hsa-miR-874-5p, hsa-let-7f-1-3p, hsa-miR-4475, hsa-miR-92b-3p, hsa-miR-939-5p, hsa-miR-4521, hsa-miR-1913, hsa-miR-196b-5p, hsa-miR-3646, hsa-miR-6780a-3p, hsa-miR-106a-5p, hsa-miR-192-3p, hsa-miR-6871-3p, hsa-miR-3143, hsa-miR-891a-3p, hsa-miR-30e-5p, hsa-miR-605-3p, hsa-miR-423-5p, hsa-miR-6750-3p, hsa-miR-155-5p, hsa-miR-423-3p,
hsa-miR-6788-5p, hsa-miR-4308, hsa-miR-4452, hsa-miR-4275, hsa-miR-449b-5p, hsa-miR-16-5p, hsa-miR-4649-3p, hsa-miR-30c-2-3p, hsa-miR-3622b-5p, hsa-miR-7112-3p, hsa-miR-3920, hsa-miR-2276-3p, hsa-miR-4643, hsa-miR-6813-3p, hsa-miR-373-3p, hsa-miR-7977, hsa-miR-892c-3p, hsa-miR-3910, hsa-let-7g-5p, hsa-miR-342-3p, hsa-miR-4487, hsa-miR-6753-5p, hsa-miR-5189-3p, hsa-miR-506-5p, hsa-miR-32-5p,
hsa-miR-6734-3p, hsa-let-7d-5p, hsa-miR-19b-3p, hsa-miR-4779, hsa-miR-636, hsa-miR-98-3p, hsa-miR-3120-3p, hsa-miR-23b-3p, hsa-miR-610, hsa-miR-874-3p, hsa-miR-452-3p, hsa-miR-4708-3p, hsa-let-7b-5p, hsa-miR-106b-5p, hsa-miR-3529-3p, hsa-miR-1296-5p, hsa-miR-4718, hsa-miR-3190-3p, hsa-miR-3919, hsa-miR-4434, hsa-miR-4789-3p, hsa-miR-4796-3p, hsa-miR-5693, hsa-miR-297, hsa-miR-5100,
hsa-miR-5088-5p, hsa-miR-324-5p, hsa-miR-375-3p, hsa-miR-2114-5p, hsa-miR-330-5p, hsa-miR-6809-3p, hsa-miR-4697-3p, hsa-miR-3665, hsa-miR-148b-3p, hsa-miR-7106-5p, hsa-miR-3149, hsa-miR-3144-5p, hsa-miR-6831-5p, hsa-miR-1909-5p, hsa-miR-4458, hsa-miR-548t-5p, hsa-miR-4660, hsa-miR-4704-3p, hsa-miR-1910-5p, hsa-miR-6773-3p, hsa-miR-6077, hsa-miR-10b-5p, hsa-miR-130b-5p, hsa-miR-6130, hsa-miR-6826-5p,
hsa-miR-223-3p, hsa-miR-130a-3p, hsa-miR-15b-5p, hsa-let-7f-5p, hsa-miR-1208, hsa-miR-30d-3p, hsa-miR-940, hsa-miR-6734-5p, hsa-miR-3126-5p, hsa-miR-6760-5p, hsa-miR-4650-5p, hsa-miR-5687, hsa-miR-5698, hsa-miR-7111-3p, hsa-miR-567, hsa-miR-206, hsa-miR-374b-3p, hsa-miR-548a-3p, hsa-miR-211-3p, hsa-miR-6893-5p, hsa-miR-1972, hsa-miR-4768-3p, hsa-miR-8055, hsa-miR-4742-3p, hsa-miR-6834-5p,
hsa-miR-3652, hsa-miR-944, hsa-miR-4474-5p, hsa-miR-376c-3p, hsa-miR-569, hsa-miR-648, hsa-miR-6895-3p, hsa-miR-143-5p, hsa-miR-421, hsa-miR-5703, hsa-miR-3150b-3p, hsa-miR-759, hsa-miR-6877-3p, hsa-miR-6868-3p, hsa-miR-195-5p, hsa-miR-411-5p, hsa-miR-4768-5p, hsa-miR-20b-5p, hsa-miR-449a, hsa-miR-215-3p, hsa-miR-4526, hsa-miR-6829-3p, hsa-miR-4491, hsa-miR-192-5p, hsa-miR-4505,
hsa-miR-942-3p, hsa-miR-378a-5p, hsa-miR-6733-5p, hsa-miR-143-3p, hsa-miR-92b-5p, hsa-miR-142-3p, hsa-miR-4309, hsa-miR-3065-3p, hsa-miR-339-5p, hsa-miR-6791-5p, hsa-miR-6795-3p, hsa-miR-6770-5p, hsa-let-7b-3p, hsa-miR-151a-3p, hsa-miR-887-5p, hsa-miR-93-3p, hsa-miR-15a-5p, hsa-miR-4465, hsa-miR-3609, hsa-miR-200a-3p, hsa-miR-1-3p, hsa-miR-1236-3p, hsa-miR-6873-3p, hsa-miR-744-5p, hsa-miR-3925-3p,
hsa-miR-6721-5p, hsa-miR-617, hsa-let-7a-5p, hsa-miR-675-3p, hsa-miR-29a-3p, hsa-miR-3667-3p, hsa-miR-2861, hsa-miR-564, hsa-miR-26a-5p, hsa-miR-548ar-3p, hsa-miR-890, hsa-miR-92a-1-5p, hsa-miR-193b-3p, hsa-miR-3714, hsa-miR-505-5p, hsa-miR-7162-3p, hsa-miR-4468, hsa-miR-1322, hsa-miR-27a-5p, hsa-miR-6875-5p, hsa-miR-4524a-3p, hsa-miR-548f-3p, hsa-miR-4482-3p, hsa-miR-103b, hsa-miR-6809-5p,
hsa-miR-34a-5p, hsa-miR-3689a-3p, hsa-miR-6507-3p, hsa-miR-4722-5p, hsa-miR-6833-3p, hsa-miR-6858-5p, hsa-miR-6722-5p, hsa-miR-766-3p, hsa-miR-5787, hsa-miR-6878-5p, hsa-miR-593-3p, hsa-miR-4266, hsa-miR-1537-5p, hsa-miR-7853-5p, hsa-miR-5591-5p, hsa-miR-320a-3p, hsa-miR-323a-3p, hsa-miR-3671, hsa-miR-6827-5p, hsa-miR-5582-3p, hsa-miR-383-3p, hsa-miR-6749-3p, hsa-miR-3942-3p, hsa-miR-1252-5p, hsa-miR-22-3p,
hsa-miR-23a-3p, hsa-miR-630, hsa-miR-6079, hsa-miR-222-3p, hsa-miR-3135b, hsa-miR-221-3p, hsa-miR-122-5p, hsa-miR-6782-3p, hsa-miR-208a-5p, hsa-miR-130b-3p, hsa-miR-124-3p, hsa-miR-3975, hsa-miR-432-5p, hsa-miR-506-3p, hsa-miR-4294, hsa-miR-17-5p, hsa-miR-3660, hsa-miR-1305, hsa-miR-6833-5p, hsa-miR-6888-5p, hsa-miR-6887-3p, hsa-miR-765, hsa-miR-4720-5p, hsa-miR-376a-2-5p, hsa-miR-100-5p,
hsa-miR-455-5p, hsa-let-7c-5p, hsa-miR-3649, hsa-miR-93-5p, hsa-miR-628-5p, hsa-miR-4433b-3p, hsa-miR-3977, hsa-miR-222-5p, hsa-miR-205-3p, hsa-miR-381-3p, hsa-miR-181b-5p, hsa-miR-103a-3p, hsa-miR-4446-3p, hsa-miR-376b-3p, hsa-miR-3153, hsa-miR-6760-3p, hsa-miR-5692a, hsa-let-7e-5p, hsa-miR-4767, hsa-miR-6781-3p, hsa-miR-3662, hsa-miR-208b-5p, hsa-miR-9-3p, hsa-miR-1298-5p, hsa-miR-6817-3p,
hsa-miR-1253, hsa-miR-6883-5p, hsa-miR-1911-3p, hsa-miR-26b-5p, hsa-miR-769-5p, hsa-miR-3616-3p, hsa-miR-3927-3p, hsa-miR-6884-5p, hsa-miR-6765-5p, hsa-miR-485-5p, hsa-miR-548az-3p, hsa-miR-6074, hsa-miR-504-3p, hsa-miR-18a-3p, hsa-miR-7110-3p, hsa-miR-300, hsa-miR-6816-3p, hsa-miR-583, hsa-miR-7-5p, hsa-let-7a-3p, hsa-miR-6090, hsa-miR-105-5p, hsa-miR-296-3p, hsa-miR-6129, hsa-miR-6778-5p,
hsa-miR-580-3p, hsa-miR-3197, hsa-miR-548az-5p, hsa-miR-6780a-5p, hsa-miR-526b-3p, hsa-miR-651-5p, hsa-miR-149-5p, hsa-miR-5699-3p, hsa-miR-5047, hsa-miR-6826-3p, hsa-miR-101-3p, hsa-miR-4510, hsa-miR-187-3p, hsa-miR-532-3p, hsa-miR-324-3p, hsa-miR-595, hsa-miR-483-3p, hsa-miR-326, hsa-miR-215-5p, hsa-miR-210-3p, hsa-miR-652-3p, hsa-miR-9500, hsa-miR-25-3p, hsa-miR-486-5p, hsa-miR-190a-3p,
hsa-miR-574-5p, hsa-miR-32-3p, hsa-miR-17-3p, hsa-miR-92a-3p, hsa-miR-183-3p, hsa-miR-920, hsa-miR-183-5p, hsa-miR-296-5p, hsa-miR-6854-5p, hsa-miR-1276, hsa-miR-4999-5p, hsa-miR-30c-5p, hsa-miR-492, hsa-miR-548au-3p, hsa-miR-30b-5p, hsa-miR-30d-5p, hsa-miR-6799-5p, hsa-miR-6819-3p, hsa-miR-221-5p, hsa-miR-4728-5p, hsa-miR-3689b-3p, hsa-miR-30c-1-3p, hsa-miR-28-5p, hsa-miR-5588-5p, hsa-miR-4719,
hsa-miR-6732-3p, hsa-miR-504-5p, hsa-miR-1296-3p, hsa-miR-6785-5p, hsa-miR-1224-3p, hsa-miR-376a-3p, hsa-miR-1226-5p, hsa-miR-4691-5p, hsa-miR-30a-3p, hsa-miR-3978, hsa-miR-552-5p, hsa-miR-7112-5p, hsa-miR-593-5p, hsa-miR-510-3p, hsa-miR-7705, hsa-miR-3189-5p, hsa-miR-125a-5p, hsa-miR-4301, hsa-miR-3196, hsa-miR-10b-3p, hsa-miR-5682, hsa-miR-4727-3p, hsa-miR-6849-3p, hsa-miR-6127, hsa-miR-4684-5p,
hsa-miR-6504-3p, hsa-miR-885-5p, hsa-miR-205-5p, hsa-miR-466, hsa-miR-6791-3p, hsa-miR-335-3p, hsa-miR-1273h-5p, hsa-miR-6808-5p, hsa-miR-4493, hsa-miR-1301-3p, hsa-miR-5193, hsa-miR-1250-3p, hsa-miR-3158-3p, hsa-miR-146b-5p, hsa-miR-4714-3p, hsa-miR-548n, hsa-miR-4466, hsa-miR-3190-5p, hsa-miR-4667-3p, hsa-miR-30b-3p, hsa-miR-657, hsa-miR-18a-5p, hsa-miR-548e-3p, hsa-miR-20a-5p, hsa-miR-4516,
hsa-miR-519d-3p, hsa-miR-4300, hsa-miR-3689c, hsa-miR-615-3p, hsa-miR-378a-3p, hsa-miR-616-3p, hsa-miR-99a-5p, hsa-miR-585-5p, hsa-miR-548ah-5p, hsa-miR-4700-3p, hsa-miR-3198, hsa-miR-3156-3p, hsa-miR-4738-3p, hsa-miR-4758-3p, hsa-miR-10a-5p, hsa-miR-6126, hsa-miR-4261, hsa-miR-6133, hsa-miR-6771-3p, hsa-miR-1289, hsa-miR-543, hsa-miR-4292, hsa-miR-8073, hsa-miR-4784, hsa-miR-675-5p,
hsa-miR-6892-5p, hsa-miR-6739-5p, hsa-miR-6515-3p, hsa-miR-548s, hsa-miR-500b-3p, hsa-miR-6726-5p, hsa-miR-5197-3p, hsa-miR-4657, hsa-let-7i-5p, hsa-miR-4799-3p, hsa-miR-186-5p, hsa-miR-3926, hsa-miR-136-5p, hsa-miR-548at-5p, hsa-miR-892c-5p, hsa-miR-4666a-3p, hsa-miR-23a-5p, hsa-miR-6746-3p, hsa-miR-6881-3p, hsa-miR-6505-3p, hsa-miR-361-5p, hsa-miR-8075, hsa-miR-6075, hsa-miR-509-3-5p, hsa-miR-660-3p,
hsa-miR-4323, hsa-miR-891b, hsa-miR-4689, hsa-miR-1233-5p, hsa-miR-484, hsa-miR-6792-3p, hsa-miR-455-3p, hsa-miR-2682-3p, hsa-miR-29b-3p, hsa-miR-1343-5p, hsa-miR-7151-3p, hsa-miR-3686, hsa-miR-218-5p, hsa-miR-4421, hsa-miR-6499-3p, hsa-miR-3679-3p, hsa-miR-4430, hsa-miR-203a-3p, hsa-miR-6081, hsa-miR-6879-3p, hsa-miR-98-5p, hsa-miR-545-5p, hsa-miR-34c-5p, hsa-miR-877-5p, hsa-miR-1283,
hsa-miR-149-3p, hsa-miR-30e-3p, hsa-miR-134-5p, hsa-miR-29c-3p, hsa-miR-607, hsa-miR-335-5p, hsa-miR-4500, hsa-miR-1297, hsa-miR-1203, hsa-miR-5699-5p, hsa-miR-450a-5p

microRNA set: establishment of mitotic spindle orientation (GO:0000132)
